GO term: viral RNA genome packaging
Species: Sus scrofa
Database: Gene Ontology annotations
Description: The packaging of viral RNA (single-stranded or double-stranded) into a nucleocapsid.
Identifier: GO:0019074
Parent terms: is a viral genome packaging
Aspect: biological process
Evidence codes: IEA electronic annotation

Genes annotated directly (1):
- PC (pyruvate carboxylase): involved in, IEA
